# negative regulation of phosphorus metabolic process

Organism: Homo sapiens
Source: Harmonizome dataset GO Biological Process Annotations
Set type: biological process
Association: gene-biological process associations from curated gene annotations
Measurement: association by literature curation

Any process that decreases the frequency, rate or extent of the chemical reactions and pathways involving phosphorus or compounds containing phosphorus. (Gene Ontology, GO_0010563)

Genes (455):
ABL1, ADAR, ADARB1, ADIPOQ, ADRA2A, AHSG, AIDA, AJUBA, AKAP6, AKT1, AKT1S1, AMBP, ANGPT1, ANKLE2, ANKRD26, APC, APLP1, APOC1, APOE, ARFGEF3, ASH1L, ATG14, ATP5IF1, ATXN1, ATXN7,
BAG4, BAK1, BAX, BDKRB1, BDKRB2, BIRC3, BMP4, BMP7, C1QL4, CACTIN, CAMK2N1, CAMK2N2, CAMSAP3, CASP3, CAV1, CAV3, CBLC, CCDC8, CCNB1, CCR2, CD109, CD2BP2, CD300A, CDA, CDK5RAP1,
CDK5RAP3, CDKN1A, CDKN1B, CDKN1C, CDKN2A, CDKN2B, CDKN2C, CDKN2D, CEBPA, CEP43, CHORDC1, CHP1, CIB1, CISH, CMYA5, CNKSR3, CNST, COX11, CRIPAK, CRY2, CSK, CSRNP2, CSRNP3, CTDSP1, CTDSP2,
CTDSPL, DAB2IP, DACT1, DAG1, DBNDD2, DDIT4, DEPTOR, DKK1, DLG2, DLG3, DMD, DMTN, DNAJA1, DNAJC10, DNAJC15, DNAJC3, DRD2, DRD3, DRD4, DUS2, DUSP1, DUSP10, DUSP14, DUSP16, DUSP18,
DUSP19, DUSP2, DUSP21, DUSP22, DUSP26, DUSP3, DUSP4, DUSP5, DUSP6, DUSP7, DUSP8, DUSP9, DVL1, DYNLL1, EDN1, EDNRA, EDNRB, EGLN1, ELFN1, ELFN2, ELL, ENG, ENPP1, EPHA1, ERRFI1,
F2RL1, FABP4, FARP1, FBXO7, FKBP15, FKBP1A, FKBP1B, FKTN, FLCN, FOXA2, FOXM1, FOXO1, GABBR1, GABBR2, GADD45A, GADD45B, GADD45G, GALR1, GALR2, GALR3, GBA1, GCKR, GFRA2, GMFB, GMFG,
GNAI2, GNAI3, GNAQ, GPATCH2, GPD1L, GPR87, GPS1, GPS2, GRB10, GREM1, GRM2, GRM3, GRM7, GRM8, GRXCR1, GSK3A, GSK3B, GSTP1, HDAC3, HEXIM1, HEXIM2, HHEX, HIPK3, HMGCR, HPN,
HRH3, HRH4, HSPB1, HTR1B, HTR1E, HYAL2, IBTK, IFT54, IGBP1, IGF1, IGF1R, IGFBP3, IL1B, IL2, IL6, ILK, IMPACT, INCA1, INHA, INHBA, INPP5J, INPP5K, INSM1, IQGAP1, IRAK3,
IRS2, ITCH, ITGB1BP1, JUN, KAT2B, KIRREL1, KIRREL2, KLF4, KNL1, LATS1, LATS2, LAX1, LDLRAD4, LEMD2, LIF, LMO3, LMTK3, LPCAT1, LRP5, LRP6, LRRK1, LRRK2, LTB4R2, LYN, MACROH2A1,
MAPK7, MAPK8IP1, MARF1, MARVELD3, MAS1, MASTL, MBIP, MECOM, MEN1, MICAL1, MIDN, MISO1, MLLT1, MLXIPL, MPHOSPH10, MVP, MYADM, MYC, MYO1D, MYOCD, NCK1, NCK2, NCKAP1L, NCOR1, NDRG2,
NF1, NF2, NHERF1, NHERF4, NIBAN1, NIFK, NLRP12, NLRP6, NOG, NPM1, NPR3, NPRL2, NPY2R, NR2F2, NTF3, NTRK3, NUP62, OPRM1, P2RX7, P2RY13, PAFAH1B1, PAK2, PALM, PAQR3, PARD3,
PARK7, PAX6, PBK, PBLD, PCDH11X, PCIF1, PDCD4, PDE2A, PDE4D, PDGFA, PDGFB, PDPK1, PER1, PID1, PIK3IP1, PIN1, PINK1, PKIA, PKIB, PKIG, PKMYT1, PLEK, PLK1, PLPP3, PMEPA1,
PPEF2, PPIF, PPM1E, PPM1F, PPP1R15A, PPP1R16B, PPP1R1A, PPP1R1B, PPP1R1C, PPP1R26, PPP1R27, PPP1R35, PPP1R36, PPP1R37, PPP2CA, PPP2R1A, PPP2R5A, PPP4R4, PRDX3, PRKAG2, PRKAR1A, PRKAR1B, PRKAR2A, PRKAR2B, PRKCA,
PRKCD, PRKCZ, PRKDC, PRKN, PRKRIP1, PRNP, PRPSAP1, PRR5L, PSEN1, PSEN2, PSMD10, PTEN, PTK6, PTPA, PTPN1, PTPN2, PTPN6, PTPRC, PTPRJ, PTPRR, PYCARD, PYDC1, RABGEF1, RACK1, RANBP2,
RANBP9, RAPGEF1, RB1, RBM26, RGS14, RGS2, RGS3, RGS4, RHOH, RIMBP2, RNF149, RPS6KA6, RRP1B, SAMSN1, SEMA4D, SERPINB3, SFI1, SFN, SFRP1, SFRP2, SFRP5, SH2D4A, SH3BP5, SH3RF2, SIRT1,
SIRT2, SLC27A1, SLC7A14, SLIT2, SMAD3, SMAD6, SMAD7, SMPD1, SMYD3, SNCA, SNX25, SNX6, SOCS1, SOCS2, SOCS3, SOCS4, SOCS5, SOCS6, SOCS7, SORL1, SPINK1, SPOCD1, SPRED1, SPRED2, SPRED3,
SPRY1, SPRY2, SPRY4, SRCIN1, SSTR4, STK38, STRAP, SYTL2, TAF7, TAOK3, TARBP2, TARDBP, TBC1D10C, TESC, TFAP4, TGFB1, TGFB2, THY1, TIPRL, TLR4, TMEM132D, TMEM225, TNF, TNFAIP3, TNIP1,
TP73, TRIB1, TRIB2, TRIB3, TRIM27, TSC2, TSKS, TWIST1, UBASH3B, UBE2B, UBN1, UCHL1, URI1, VRK3, WDR81, WEE2, WNK1, WNK2, WWTR1, XDH, YWHAB, YWHAE, YWHAG, ZBED3, ZCCHC9,
ZFYVE1, ZFYVE28, ZGPAT, ZMYND11, ZNF675

Link: http://amigo.geneontology.org/amigo/term/GO:0010563
